# RNA helicase, DEAD-box type, Q motif

Organism: Homo sapiens
Source: Harmonizome dataset InterPro Predicted Protein Domain Annotations
Set type: protein domain
Association: protein-protein domain associations by sequence similarity to domain signatures
Measurement: association by computational motif search

Genes (37):
- DDX1 (DEAD-box helicase 1)
- DDX24 (DEAD-box helicase 24)
- DDX53 (DEAD-box helicase 53)
- DDX43 (DEAD-box helicase 43)
- EIF4A3 (eukaryotic translation initiation factor 4A3)
- DDX56 (DEAD-box helicase 56)
- DDX6 (DEAD-box helicase 6)
- DDX3X (DEAD-box helicase 3 X-linked)
- EIF4A1 (eukaryotic translation initiation factor 4A1)
- DDX19B (DEAD-box helicase 19B)
- DDX41 (DEAD-box helicase 41)
- DDX21 (DExD-box helicase 21)
- DDX17 (DEAD-box helicase 17)
- DDX28 (DEAD-box helicase 28)
- DDX42 (DEAD-box helicase 42)
- DDX19A (DEAD-box helicase 19A)
- DDX39B (DExD-box helicase 39B)
- DDX49 (DEAD-box helicase 49)
- DDX23 (DEAD-box helicase 23)
- DDX59 (DEAD-box helicase 59)
- DDX10 (DEAD-box helicase 10)
- DDX39A (DExD-box helicase 39A)
- DDX25 (DEAD-box helicase 25)
- DDX50 (DExD-box helicase 50)
- DDX20 (DEAD-box helicase 20)
- EIF4A2 (eukaryotic translation initiation factor 4A2)
- DDX4 (DEAD-box helicase 4)
- DDX31 (DEAD-box helicase 31)
- DDX5 (DEAD-box helicase 5)
- DDX3Y (DEAD-box helicase 3 Y-linked)
- DDX54 (DEAD-box helicase 54)
- DDX47 (DEAD-box helicase 47)
- DDX18 (DEAD-box helicase 18)
- DDX52 (DExD-box helicase 52)
- DDX55 (DEAD-box helicase 55)
- DDX46 (DEAD-box helicase 46)
- DDX27 (DEAD-box helicase 27)

Link: https://www.ebi.ac.uk/interpro/entry/IPR014014
